microRNA set: positive regulation by host of viral process (GO:0044794)
Species: Homo sapiens
Database: miEAA, GO Annotations indirect mature

microRNAs (315):
hsa-miR-6867-5p, hsa-miR-486-5p, hsa-miR-365a-5p, hsa-miR-30a-5p, hsa-miR-26b-5p, hsa-miR-484, hsa-miR-6760-5p, hsa-miR-520d-5p, hsa-miR-4659a-3p, hsa-miR-409-5p, hsa-miR-4441, hsa-miR-574-5p, hsa-miR-873-5p, hsa-miR-1271-5p, hsa-miR-513c-5p, hsa-miR-4481, hsa-miR-4302, hsa-miR-6754-5p, hsa-miR-3189-5p, hsa-miR-6783-5p, hsa-miR-5694, hsa-miR-6817-3p, hsa-miR-3916, hsa-miR-5582-3p, hsa-miR-766-5p,
hsa-miR-7160-5p, hsa-miR-9-5p, hsa-miR-4670-3p, hsa-miR-4271, hsa-miR-216b-5p, hsa-miR-4422, hsa-miR-6499-3p, hsa-miR-4478, hsa-miR-1914-3p, hsa-miR-6873-3p, hsa-miR-8485, hsa-miR-6089, hsa-miR-2681-3p, hsa-miR-199b-5p, hsa-miR-514b-5p, hsa-miR-6888-3p, hsa-miR-548m, hsa-miR-6753-5p, hsa-miR-572, hsa-miR-6724-5p, hsa-miR-2053, hsa-miR-1236-3p, hsa-miR-4780, hsa-miR-199a-5p, hsa-miR-324-5p,
hsa-miR-4747-5p, hsa-miR-7153-3p, hsa-miR-3646, hsa-miR-3202, hsa-miR-374c-5p, hsa-miR-335-5p, hsa-miR-596, hsa-miR-6134, hsa-miR-3125, hsa-miR-936, hsa-miR-34a-5p, hsa-miR-6842-5p, hsa-miR-4726-3p, hsa-miR-1285-3p, hsa-miR-6731-5p, hsa-miR-30e-5p, hsa-miR-4751, hsa-miR-4717-3p, hsa-miR-324-3p, hsa-miR-30b-5p, hsa-miR-96-3p, hsa-miR-4719, hsa-miR-208a-5p, hsa-miR-613, hsa-miR-4711-3p,
hsa-miR-630, hsa-miR-423-5p, hsa-miR-612, hsa-miR-6777-3p, hsa-miR-561-5p, hsa-miR-1908-5p, hsa-miR-3179, hsa-miR-4655-5p, hsa-miR-519c-3p, hsa-miR-5194, hsa-miR-500a-5p, hsa-miR-504-5p, hsa-miR-193b-3p, hsa-miR-3666, hsa-miR-367-3p, hsa-miR-6735-3p, hsa-miR-519d-3p, hsa-miR-4443, hsa-miR-3190-3p, hsa-miR-137-3p, hsa-miR-7110-5p, hsa-miR-4252, hsa-miR-5588-5p, hsa-miR-1247-3p, hsa-miR-1537-3p,
hsa-miR-6727-3p, hsa-miR-218-5p, hsa-miR-6859-3p, hsa-miR-1304-3p, hsa-miR-6784-5p, hsa-miR-5699-5p, hsa-miR-4295, hsa-miR-4722-3p, hsa-miR-3606-5p, hsa-miR-526b-3p, hsa-miR-8085, hsa-miR-342-3p, hsa-miR-4316, hsa-miR-6715a-3p, hsa-miR-6780b-3p, hsa-miR-1827, hsa-miR-4799-3p, hsa-miR-1246, hsa-miR-1207-5p, hsa-miR-4739, hsa-miR-30c-5p, hsa-miR-130a-3p, hsa-miR-6887-3p, hsa-miR-1-3p, hsa-miR-17-5p,
hsa-miR-3184-5p, hsa-miR-7114-5p, hsa-miR-4763-3p, hsa-miR-552-3p, hsa-miR-519b-3p, hsa-miR-2110, hsa-miR-6780b-5p, hsa-miR-7162-3p, hsa-miR-4537, hsa-miR-208b-5p, hsa-miR-134-5p, hsa-miR-93-5p, hsa-miR-4756-5p, hsa-miR-155-5p, hsa-miR-4756-3p, hsa-miR-4720-5p, hsa-miR-301a-3p, hsa-miR-769-5p, hsa-miR-6857-5p, hsa-miR-3972, hsa-miR-3913-5p, hsa-miR-92a-3p, hsa-miR-363-3p, hsa-miR-551b-5p, hsa-miR-4668-5p,
hsa-miR-32-3p, hsa-miR-5006-3p, hsa-miR-206, hsa-miR-20a-5p, hsa-miR-4736, hsa-miR-5571-5p, hsa-miR-7156-3p, hsa-miR-500b-3p, hsa-miR-4690-3p, hsa-miR-6822-3p, hsa-miR-181d-3p, hsa-miR-3650, hsa-miR-5008-5p, hsa-miR-6516-5p, hsa-miR-6859-5p, hsa-miR-199a-3p, hsa-miR-6511a-5p, hsa-miR-6764-5p, hsa-miR-3914, hsa-miR-6860, hsa-miR-498-5p, hsa-miR-204-5p, hsa-miR-6738-5p, hsa-miR-1285-5p, hsa-miR-211-5p,
hsa-miR-633, hsa-miR-3612, hsa-miR-450a-1-3p, hsa-miR-6747-3p, hsa-miR-4725-3p, hsa-miR-32-5p, hsa-miR-5189-5p, hsa-miR-365b-5p, hsa-miR-301b-3p, hsa-miR-4455, hsa-miR-7110-3p, hsa-miR-106a-5p, hsa-miR-106b-5p, hsa-miR-4512, hsa-miR-377-3p, hsa-miR-8063, hsa-miR-6513-5p, hsa-miR-20b-5p, hsa-miR-876-5p, hsa-miR-3929, hsa-miR-6785-5p, hsa-miR-6876-5p, hsa-miR-4786-5p, hsa-miR-3185, hsa-miR-550b-3p,
hsa-miR-570-3p, hsa-miR-642b-5p, hsa-miR-412-3p, hsa-miR-623, hsa-miR-765, hsa-miR-4728-5p, hsa-miR-519a-3p, hsa-miR-8066, hsa-miR-3938, hsa-miR-3199, hsa-miR-5186, hsa-miR-92a-2-5p, hsa-miR-4745-5p, hsa-miR-330-5p, hsa-miR-1470, hsa-miR-6835-3p, hsa-miR-3928-3p, hsa-miR-2861, hsa-miR-125a-5p, hsa-miR-6895-5p, hsa-miR-361-3p, hsa-miR-130b-3p, hsa-miR-6773-5p, hsa-miR-650, hsa-miR-455-3p,
hsa-miR-3662, hsa-miR-5196-5p, hsa-miR-4480, hsa-miR-7154-3p, hsa-miR-10a-5p, hsa-miR-454-3p, hsa-miR-10b-5p, hsa-miR-3146, hsa-miR-1321, hsa-miR-1910-3p, hsa-miR-296-5p, hsa-miR-92b-3p, hsa-miR-6890-3p, hsa-miR-4755-5p, hsa-miR-423-3p, hsa-miR-6894-5p, hsa-miR-8057, hsa-miR-6868-5p, hsa-miR-3187-5p, hsa-miR-1296-5p, hsa-miR-24-3p, hsa-miR-129-5p, hsa-miR-7977, hsa-miR-1294, hsa-miR-1301-3p,
hsa-miR-491-5p, hsa-miR-203a-5p, hsa-miR-6124, hsa-miR-6515-5p, hsa-miR-7854-3p, hsa-miR-6752-5p, hsa-miR-6716-5p, hsa-miR-4772-3p, hsa-miR-6805-5p, hsa-miR-128-3p, hsa-miR-6715b-3p, hsa-miR-106a-3p, hsa-miR-655-3p, hsa-miR-4313, hsa-miR-25-3p, hsa-miR-16-5p, hsa-miR-4450, hsa-miR-6883-5p, hsa-miR-887-5p, hsa-miR-4742-3p, hsa-miR-3194-5p, hsa-miR-545-5p, hsa-miR-4758-3p, hsa-miR-877-3p, hsa-miR-3122,
hsa-miR-657, hsa-miR-649, hsa-miR-8052, hsa-miR-149-3p, hsa-miR-760, hsa-miR-5047, hsa-miR-3065-3p, hsa-miR-4270, hsa-miR-4775, hsa-miR-6811-3p, hsa-miR-4279, hsa-miR-30d-5p, hsa-miR-6734-5p, hsa-miR-4476, hsa-miR-564, hsa-miR-6833-5p, hsa-miR-1915-3p, hsa-miR-452-3p, hsa-miR-3167, hsa-miR-1976, hsa-miR-4659b-3p, hsa-miR-6875-3p, hsa-miR-6778-3p, hsa-miR-6747-5p, hsa-miR-5685,
hsa-miR-383-3p, hsa-miR-3160-5p, hsa-miR-6877-5p, hsa-miR-1245b-3p, hsa-miR-1290, hsa-miR-1913, hsa-miR-6840-3p, hsa-miR-3120-5p, hsa-miR-4284, hsa-miR-671-5p, hsa-miR-7150, hsa-miR-1202, hsa-miR-486-3p, hsa-miR-1178-5p, hsa-miR-3128
